HP_ABNORMAL_VENTRICULAR_AXIS
Homo sapiens, MSigDB 2026.2.Hs, Human Phenotype Ontology

Abnormal ventricular axis. Any deviation from the normal direction of the ventricular axis. The left ventricle makes up most of the heart muscle under normal circumstances and therefore generates the most electrical force visible on the EKG. The normal ventricular axis is directed downward and slightly towards the left. The ventricular axis can be determined by analyzing the QRS complex, which represents ventricular depolarization. [PMID:29262101]

Exact source: HP:0033566

Members (7):
DST, PLXND1, PRKAG2, GAA, MYH7, TNNT2, SOX17
